Relations of Homo sapiens TVP23B in curated interaction databases, through Pathway Commons

TVP23B interacts with ABHD6 (IntAct/BioGRID) [PMID 32296183]; CEP19 (IntAct/BioGRID) [PMID 32296183]; DDX39A (BioGRID) [PMID 32393512]; ERBB2 (IntAct/BioGRID) [PMID 31980649]; ERBB3 (IntAct/BioGRID) [PMID 31980649]; ERBB4 (IntAct/BioGRID) [PMID 31980649]; HSD17B11 (IntAct/BioGRID) [PMID 32296183]; MTNR1A (IntAct/BioGRID) [PMID 26514267]; PBX3 (IntAct/BioGRID) [PMID 32296183]; PRKCB (IntAct/BioGRID) [PMID 31980649]; REEP4 (IntAct/BioGRID) [PMID 32296183]; RIGI (BioGRID) [PMID 32513696]; SCN3B (IntAct/BioGRID) [PMID 32296183]; SHISA5 (IntAct/BioGRID) [PMID 32296183]; SLC10A1 (IntAct/BioGRID) [PMID 32296183]; SLC10A6 (IntAct/BioGRID) [PMID 32296183]; SLC35C2 (IntAct/BioGRID) [PMID 32296183]; SYT16 (IntAct/BioGRID) [PMID 32296183]; TIMMDC1 (IntAct/BioGRID) [PMID 32296183]; TLCD4 (IntAct/BioGRID) [PMID 32296183]; TMEM14B (IntAct/BioGRID) [PMID 32296183]; TMEM17 (IntAct/BioGRID) [PMID 26638075]; TMEM31 (BioGRID) [PMID 32296183]; TMEM80 (IntAct/BioGRID) [PMID 32296183]; TMX2 (IntAct/BioGRID) [PMID 32296183].
TVP23B interacts with WLS (IntAct) [PMID 28734904, 31286866]; YIPF1 (IntAct/BioGRID) [PMID 32296183]; YIPF2 (IntAct/BioGRID) [PMID 32296183]; YIPF4 (IntAct/BioGRID) [PMID 32296183]; YIPF6 (IntAct/BioGRID) [PMID 32296183].